Organism: Mus musculus
Source: miEAA, GO Annotations indirect mature

microRNAs (8):
mmu-miR-466q mmu-miR-337-3p mmu-miR-3069-3p mmu-miR-467f mmu-miR-6970-3p mmu-miR-669c-3p mmu-miR-466f-3p mmu-miR-17-5p

microRNA set: dADP catabolic process (GO:0046057)
